Set: MP:0002230 abnormal primitive streak formation
Species: Mus musculus
Database: Enrichr library MGI Mammalian Phenotype 2017
Set type: genes associated with a phenotype

Genes (23):
- Lhx1 (LIM homeobox protein 1)
- Nckap1 (NCK-associated protein 1)
- Acvr1 (activin A receptor, type 1)
- Hnf4a (hepatic nuclear factor 4, alpha)
- Cripto (cripto, EGF-CFC family member)
- Bptf (bromodomain PHD finger transcription factor)
- Drap1 (DR1 associated protein 1)
- Rps6ka6 (ribosomal protein S6 kinase A6)
- T (brachyury, T-box transcription factor T)
- Rac1 (Rac family small GTPase 1)
- Wnt5a (WNT family member 5A)
- Tlx2 (T cell leukemia, homeobox 2)
- Brca1 (breast cancer 1, early onset)
- Mesp2 (mesoderm posterior 2)
- Dhx9 (DExH-box helicase 9)
- Foxa2 (forkhead box A2)
- Nodal (nodal growth differentiation factor)
- Amn (amnionless)
- Ldb1 (LIM domain binding 1)
- Gdf3 (growth differentiation factor 3)
- Tpt1 (tumor protein, translationally-controlled 1)
- Mesp1 (mesoderm posterior 1)
- Tcf7l1 (transcription factor 7 like 1 (T cell specific, HMG box))
